OLQDL
Caenorhabditis elegans, WormBase anatomy annotations

Quadrant outer labial neuron

Identifier: WBbt:0004439
Parent terms: is a head neuron; is a OLQ; part of anterior ganglion (post); part of OL quadrant dorsal left sensillum

Genes expressed here (50):
- acc-2 (Acetylcholine-gated chloride channel subunit acc-2): WBPaper00060815 | enriched, WBPaper00065841
- arl-13 (ADP-ribosylation factor-like protein 13B): WBPaper00024444 | enriched, WBPaper00061340
- arl-6 (ADP-ribosylation factor-like protein 6): WBPaper00024444
- atat-2 (Alpha-tubulin N-acetyltransferase 2): WBPaper00037771 | enriched, WBPaper00061340
- bbs-5 (BBSome complex member bbs-5): WBPaper00013451 | enriched, WBPaper00061340
- che-13 (Intraflagellar transport protein che-13): WBPaper00005786 | enriched, WBPaper00061340
- che-2 (WD_REPEATS_REGION domain-containing protein): WBPaper00003761 | enriched, WBPaper00061340
- daf-7 (Dauer larva development regulatory growth factor daf-7): WBPaper00045859 | enriched, WBPaper00065841
- dhc-3 (Dynein Heavy Chain): WBPaper00039784; WBPaper00060815 | enriched, WBPaper00061340; WBPaper00065841
- dyla-1 (DYnein Light chain, Axonemal p28 type): WBPaper00039784 | enriched, WBPaper00061340; WBPaper00065841
- dylt-2 (Tctex1 domain-containing protein 2): WBPaper00025051 | enriched, WBPaper00061340
- dyrb-1 (Dynein light chain roadblock): WBPaper00039784
- eat-20 (Abnormal pharyngeal pumping eat-20): WBPaper00003907
- eat-4 (Major facilitator superfamily (MFS) profile domain-containing protein;putative vesicular glutamate transporter eat-4): WBPaper00003349; WBPaper00044482; WBPaper00060815 | enriched, WBPaper00065841
- efhc-1 (DM10 domain-containing protein): WBPaper00049670; WBPaper00056339 | enriched, WBPaper00061340; WBPaper00065841
- egl-43 (Zinc finger protein egl-43): WBPaper00003422 | enriched, WBPaper00061340
- exc-7 (RRM domain-containing protein): WBPaper00058767
- flp-12 (FMRF-Like Peptide): WBPaper00060815
- goa-1 (Guanine nucleotide-binding protein G(o) subunit alpha): WBPaper00002141
- klp-6 (Kinesin-like protein): WBPaper00060815 | enriched, WBPaper00061340
- lin-41 (Protein lin-41): WBPaper00061922
- mapk-15 (Mitogen-activated protein kinase 15): WBPaper00051560; WBPaper00053550 | enriched, WBPaper00061340; WBPaper00065841
- nphp-2 (ANK_REP_REGION domain-containing protein): WBPaper00046152
- npr-1 (Neuropeptide receptor npr-1): WBPaper00005512
- npr-2 (G-protein coupled receptors family 1 profile domain-containing protein): WBPaper00046166
- ocr-2 (Ion transport domain-containing protein): WBPaper00060815
- ocr-4 (Ion transport domain-containing protein): WBPaper00005350; WBPaper00050233 | enriched, WBPaper00061340; WBPaper00065841
- oig-1 (Immunoglobulin domain-containing protein oig-1): uncertain
- osm-5 (Intraflagellar transport protein 88 homolog): WBPaper00004603 | enriched, WBPaper00061340; WBPaper00065841
- osm-6 (Intraflagellar transport protein 52 C-terminal domain-containing protein): WBPaper00002980 | enriched, WBPaper00061340
- osm-9 (Ion transport domain-containing protein): WBPaper00002930; WBPaper00029131; WBPaper00060815 | enriched, WBPaper00061340; WBPaper00065841
- pcrg-1 (Parkin coregulated gene protein homolog): WBPaper00049670 | enriched, WBPaper00061340; WBPaper00065841
- pdfr-1 (Calcitonin receptor-like protein 1): WBPaper00031656
- sax-3 (Protein sax-3): WBPaper00002997; WBPaper00060815
- sax-7 (Fibronectin type-III domain-containing protein;Neuroglian): uncertain
- sox-3 (Transcription factor sox-3): WBPaper00047042 | enriched, WBPaper00061340; WBPaper00065841
- spsb-1 (B30.2/SPRY domain-containing protein;SPRY domain-containing SOCS box protein 1;SPRY domain-containing SOCS box protein 4): uncertain, WBPaper00044287
- sra-35 (Serpentine Receptor, class T): WBPaper00053510
- srg-5 (Serpentine receptor class gamma-5): WBPaper00053510
- sru-1 (Serpentine Receptor, class U): WBPaper00053510
- tba-9 (Tubulin alpha chain): WBPaper00036195
- tbb-4 (Tubulin beta-4 chain): WBPaper00036195 | enriched, WBPaper00061340; WBPaper00065841
- trp-4 (Ion transport domain-containing protein): WBPaper00060815
- trpa-1 (Ion transport domain-containing protein;Transient receptor potential cation channel subfamily A member 1 homolog): WBPaper00029313
- ttll-11 (Tubulin polyglutamylase ttll-11): WBPaper00053343
- tub-1 (Tubby protein homolog 1): WBPaper00025051 | uncertain, WBPaper00026699
- tyra-3 (G-protein coupled receptors family 1 profile domain-containing protein): WBPaper00038234 | enriched, WBPaper00061340
- unc-103 (Cyclic nucleotide-binding domain-containing protein;Potassium voltage-gated channel unc-103): WBPaper00027020
- unc-5 (Netrin receptor unc-5): WBPaper00003924
- zfh-2 (Zinc Finger and Homeobox;Zinc finger homeobox protein 4;Zinc finger protein): WBPaper00060123 | enriched, WBPaper00061340

Genes expressed here: WBPaper00024994 | enriched, WBPaper00061340 (5):
C33A12.4, clc-6, jbts-14, nphp-1, nphp-4

Genes expressed here: WBPaper00060123 (16):
- ceh-48 (One cut domain family member)
- vab-3 (Paired box protein 6 homolog)
- ceh-41 (Homeobox domain-containing protein)
- ceh-74 (Homeobox domain-containing protein)
- ceh-88 (Homeobox domain-containing protein)
- ceh-58 (Homeobox domain-containing protein)
- ceh-89 (Homeodomain-only protein)
- ceh-44 (Homeobox protein cut-like ceh-44)
- ceh-38 (Homeobox protein ceh-38;One cut domain family member)
- ceh-18 (Homeobox protein ceh-18;POU domain protein)
- ceh-82 (Homeobox domain-containing protein)
- nsy-7 (Transcription factor nsy-7)
- ceh-30 (Homeobox protein ceh-30)
- ceh-100 (Homeobox domain-containing protein)
- ceh-21 (Homeobox protein ceh-21)
- ceh-39 (Homeobox protein ceh-39)

Genes expressed here: enriched, WBPaper00061340; WBPaper00065841 (67):
- acr-20 (AcetylCholine Receptor)
- arrd-16 (Arrestin C-terminal-like domain-containing protein)
- bbs-9 (Protein pthb1 homolog)
- C11D2.3 (BLOC-1-related complex subunit 5)
- C45G9.11 (uncharacterized protein)
- C45G9.14 (uncharacterized protein)
- C45G9.2 (putative tRNA-dihydrouridine synthase-like protein C45G9.2)
- cat-6 (Protein kinase domain-containing protein)
- ccpp-6 (Cytosolic carboxypeptidase 6)
- che-3 (Cytoplasmic dynein 2 heavy chain 1)
- clec-103 (C-type lectin domain-containing protein)
- dhc-4 (Dynein heavy chain linker domain-containing protein)
- dop-2 (Dopamine receptor 2)
- dyf-18 (Protein kinase domain-containing protein)
- dyf-5 (Serine/threonine-protein kinase dyf-5)
- EGAP1.1 (uncharacterized protein)
- ets-5 (ETS domain-containing protein;ETS domain-containing transcription factor ets-5)
- F07A11.1 (uncharacterized protein)
- F13E6.2 (Adenylate kinase isoenzyme 5)
- F16C3.3 (TPX2 domain-containing protein)
- F36F2.8 (EB domain-containing protein)
- F41C3.7 (Ovule protein;WD_REPEATS_REGION domain-containing protein)
- F55D10.4 (G_PROTEIN_RECEP_F1_2 domain-containing protein)
- F58H7.1 (Fibronectin type-III domain-containing protein)
- fkh-8 (Forkhead box protein pes-1)
- flp-16 (GQTFVRF-amide)
- flp-21 (GLGPRPLRF-amide)
- gar-1 (G-protein coupled receptors family 1 profile domain-containing protein;putative muscarinic acetylcholine receptor gar-1)
- gasr-8 (uncharacterized protein)
- glb-14 (Globin domain-containing protein)
- glb-3 (Globin domain-containing protein)
- H40L08.3 (Kinetochore-associated protein 1;Non-specific serine/threonine protein kinase)
- ift-20 (Intraflagellar transport protein 20 homolog)
- ift-81 (Intraflagellar transport protein 81 homolog)
- jkk-1 (Dual specificity mitogen-activated protein kinase kinase jkk-1)
- K01B6.4 (Phage protein)
- K09E2.2 (Casc1_N domain-containing protein)
- K10C2.2 (Gustatory receptor)
- lgc-20 (Neurotransmitter-gated ion-channel ligand-binding domain-containing protein)
- M70.3 (uncharacterized protein)
- mks-6 (C2 domain-containing protein)
- nlp-58 (Neuropeptide-Like Protein)
- nssp-20 (Activin_recp domain-containing protein)
- nssp-38 (DUF7773 domain-containing protein)
- nssp-82 (Neuropeptide-Like Protein)
- osta-1 (Organic solute transporter alpha-like protein 1)
- pnc-1 (nicotinamidase)
- pnc-2 (nicotinamidase)
- R02E12.4 (Tektin)
- R05G6.5 (Uroporphyrinogen-III synthase)
- T04C10.3 (Coiled-coil domain-containing protein 96)
- T05B9.2 (Apple domain-containing protein)
- T05C12.11 (uncharacterized protein)
- T05C3.2 (NACHT domain-containing protein)
- T05H4.3 (U2A'/phosphoprotein 32 family A C-terminal domain-containing protein)
- T15B7.15 (GRIP domain-containing protein)
- ten-1 (EGF-like domain-containing protein;Teneurin-1;Tox-GHH domain-containing protein)
- tmc-1 (Transmembrane channel-like protein 1)
- ttll-9 (putative tubulin polyglutamylase ttll-9)
- W03G9.5 (Protein kinase domain-containing protein)
- W03G9.9 (uncharacterized protein)
- Y102A11A.9 (HALZ domain-containing protein;Lebercilin domain-containing protein)
- Y15E3A.3 (RING-type E3 ubiquitin transferase)
- Y45G5AM.6 (Activin_recp domain-containing protein;Protein sleepless)
- ZC13.2 (uncharacterized protein)
- ZC581.3 (CPG4 domain-containing protein)
- znf-474 (C2HC/C3H-type domain-containing protein)

Genes expressed here: enriched, WBPaper00061340 (205):
zchc-1A F18E9.1 ZC443.2 F01E11.3 che-11 lron-3 C27D6.1 madf-5 Y47D7A.15 calm-1 dyf-13 spp-22 daf-19 sym-3 C27A2.8 pdf-1 mksr-2 F16C3.1 drp-1 Y17D7B.10 mks-2 xbx-1 nhr-236 bbs-4 sel-10
cal-7 grl-25 mrp-2 mrps-14 dyf-3 unc-46 C33A12.3 F58B4.2 talp-3 flp-27 aqp-12 R07G3.8 dyf-1 Y71F9AL.2 D2085.7 ifta-2 cfap-20 nhr-183 unc-129 mksr-1 T19D12.6 sri-47 R10D12.10 K07F5.17 unc-25
unc-83 C56G2.4 wdr-60 clip-1 bbs-1 Y57G11B.6 C31H5.5 ccep-290 Y53F4B.16 hum-2 ift-74 DH11.5 F58D2.2 mgl-1 F57B7.2 fmil-1 lim-9 tpan-1 flp-14 flp-3 F53G12.4 F36F2.2 exp-2 B0198.2 tmem-138
flp-24 klp-13 cert-1 tmem-107 marc-3 nssp-7 K08F8.7 E04F6.6 F48E3.9 ZC132.11 C09F5.1 ZK938.3 T02G5.3 glb-22 Y54G2A.26 dhhc-11 T14B4.8 tmem-17 ent-7 F49H12.3 grl-21 hil-7 lgc-30 srb-13 arrd-6
cccp-1 R09H10.1 ceph-41 tmem-218 mec-15 osm-1 tctn-1 rfip-1 ifa-4 tent-5 glb-1 R01H2.8 hpo-39 grd-12 egl-1 M110.8 flp-5 twk-23 cle-1 cerk-1 egl-18 H35B03.1 daf-10 daf-42 C43H6.6
F14H3.4 K11H12.7 bbs-8 sqt-2 fbxb-69 dyf-6 tppp-1 F45E1.1 ift-139 rab-28 C01G5.25 C56E10.3 ZK813.5 syd-1 egl-21 cls-1 R10E12.2 F16C3.4 bug-1 nlp-71 trh-1 mkk-4 F16C3.2 R07E5.17 acp-1
hsp-16.41 C06C3.3 E04F6.10 C18D4.6 mjl-1 mec-12 hsp-16.2 arl-3 ZK867.2 seb-3 bbs-2 B0416.3 tmem-231 F30A10.11 xbx-4 T10B5.4 unc-80 hsp-16.48 mks-1 npr-29 K07C11.10 F13D12.8 tbcb-1 mks-5 tbca-1
gcy-33 F46G11.4 hsp-90 srx-117 F59B10.2 mks-3 ZK287.1 nlp-53 F41G4.7 nssp-77 F58D2.5 F59F3.6 K07A1.5 F39H12.3 ttx-7 tsp-7 C03A7.2 coel-1 F49E12.8 F59G1.4 H10D18.5 nssp-60 K04F10.2 arcp-1 cla-1
F11G11.4 ifta-1 inpp-1 nlp-51 osm-12

Genes expressed here: enriched, WBPaper00065841 (120):
AH9.4, amt-2, amt-3, aqp-6, atic-1, C03B1.6, C13G3.1, C18A11.3, C36E8.4, C37A5.11, C46H3.2, C50D2.6, C54D10.5, cah-6, cal-8, cdkl-1, cest-5.1, che-10, ckr-1, clc-7, col-79, cpd-2, deg-1, del-3, dgk-5,
dyf-11, egl-23, F02C12.1, F02C12.2, F08A8.5, F08F1.3, F15G9.2, F32D8.3, F35C8.9, F35H12.6, F36G3.3, F46G11.10, F56A11.4, fbxa-196, fbxb-72, flp-15, flp-18, frpr-15, gar-2, gar-3, H35N09.1, igcm-1, irld-2, K01B6.3, K03H6.5,
K06H7.1, K07C11.14, K09E2.1, K09E4.4, kcc-2, lag-2, lgc-38, lgc-40, lgc-57, lgc-9, lips-1, mca-2, mec-9, med-2, mlt-3, ncx-2, nekl-4, nhr-186, nhx-4, nlp-66, nlp-79, nlp-8, nmur-1, npr-14, npr-24,
npr-3, npr-30, npr-34, nprt-1, nssp-50, nssp-79, pbo-5, ptp-8, ptrg-1, R04A9.1, R10H10.4, R11G1.1, rga-6, rha-1, sdz-26, sprr-1, srbc-40, srh-38, srj-51, srsx-6, srsx-7, sto-2, syd-9, sym-2, T05F1.7,
T08G11.3, T21B4.15, thn-1, thn-2, thn-3, thn-8, tkr-2, tmie-1, tsp-15, twk-4, twnk-1, unc-8, Y11D7A.8, Y37E11AL.1, Y40C5A.4, Y64G10A.7, Y67D8C.9, Y6B3B.9, Y97E10AL.1, ztf-30
